Transcription factor: Esrrb (estrogen related receptor, beta) (part 4 of 5)
Species: Mus musculus
Database: UniBind robust binding sites
Method: ChIP-seq peaks with a well-placed motif match, within 1000 bases of a transcription start site; from most of the collection's experiments

Genes with a site, most supported first, continued:
Gm21917, Cela1, Fignl2, Soat2, Rarg, Gm9918, Amhr2, Gm49504, Dnase1, ENSMUSG00000084790, Srl, Anks3, Dnaaf8, Ubn1, Gm49448, Tvp23a, Shisa9, Abcc1, ENSMUSG00000088993, ENSMUSG00000116777, Comt, Gp1bb, Dvl3, Gm16618, Psmd2,
Gm5962, Gm49624, Masp1, Gm45338, Plaat1, ENSMUSG00000101888, Lsg1, ENSMUSG00000116957, Muc13, Ccdc14, Gm49605, Gm17103, Gm8824, Alcam, Nfkbiz, Cep97, Crybg3, ENSMUSG00000093149, Gm49228, Cct8, B130034C11Rik, Gm7667, Cbr3, Erg, Gm49797,
Zdhhc14, Rsph3a, Gm1604a, Gm16050, Smoc2, Wdr27, Phf10, Riok2, Gm53028, Zscan10, Gm7912, Mmp25, Hcfc1r1, Thoc6, Srrm2, Sbp, Sbpl, Prss30, Mlst8, Msrb1, Hs3st6, Sox8, Rhbdl1, Neurl1b, Gm50269,
Gm17382, Pacsin1, Lhfpl5, Gm49864, Tff3, Gm50000, ENSMUSG00000117373, Gm7059, Zfp870, Smim40, B3galt4, H2-K2, Hsd17b8, Btnl1, Ppt2, Gm20460, Clic1, ENSMUSG00000096022, Csnk2b, Gpank1, Sfta2, Ddr1, ENSMUSG00000086867, ENSMUSG00000087443, 2310061I04Rik,
Gm16279, Trim15, Gm49837, Gm49872, Supt3, Gm17080, 1700122O11Rik, Gm45330, Ebi3, Stap2, Mydgf, A230051N06Rik, Ranbp3, Cd70, ENSMUSG00000117296, Gm9320, Gm49909, Gm49916, Gm49923, Ltbp1, Slc8a1, Kcng3, Six3, ENSMUSG00000099159, Pigf,
Cript, 0610012D04Rik, Gm30794, Msh2, Esco1, Npc1, ENSMUSG00000117530, Rnf138, Zfp24, Ino80c, Slc39a6, Elp2, Wdr33, Gm5969, Stard4, Epb41l4aos, Gm23639, Psd2, Slc4a9, Pcdha5, Pcdha7, Taf7, Pcdhgb1, ENSMUSG00000103081, Rell2,
Arhgap26, Prelid2, Gm4146, Dtwd2, ENSMUSG00000118240, Csnk1g3, Gm50365, Slc6a7, Hmgxb3, Gm9949, Gm6978, Gm50262, Gm20544, Hdhd2, Loxhd1, Setbp1, Ctdp1, Gm50209, Gm10524, 2210420H20Rik, Gm50356, Zfp516, Gm50369, Gm50375, Coro1b,
Ccs, Ccdc87, Fosl1, Mus81, Snx32, Kat5, Sipa1, Dpf2, Gm42067, Capn1, ENSMUSG00000096774, Ubxn1, Ganab, Eml3, Rom1, Gm50345, Syt7, Tmem132a, Gm28935, Or5an9, ENSMUSG00000118150, Gda, 1110059E24Rik, Abhd17b, Mir1192,
ENSMUSG00000098010, Gm50305, Gm16216, Plpp6, Spata6l, Insl6, Gm50210, Sgms1os1, ENSMUSG00000080678, Kif11, ENSMUSG00000117793, Cc2d2b, Arhgap19, Gm47938, Pkd2l1, Scd3, Sec31b, Gm26644, Kazald1, ENSMUSG00000100417, Pitx3, Fbxl15, Cuedc2, ENSMUSG00000118040, Cnnm2,
Slk, Gm17197, Pdzd8, Emx2, Emx2os, Zfp950, Gm13181, Mir297a-2, Mir466f-3, Mir466o, Mir669d-2, ENSMUSG00000094165, Pfkfb3, Pter, Mllt10, ENSMUSG00000086340, Ptf1a, Gm24670, Myo3a, Il36a, Nsmf, Mir7664, Nelfb, Ndor1, Uap1l1,
Edf1, Notch1, Surf4, Stkld1, Olfm1, Mrps2, Cel, Sptan1, Set, ENSMUSG00000098794, Cstad, Prdm12, ENSMUSG00000085224, Gm13442, Bbln, Eeig1, Ak1, Eng, Gm26236, ENSMUSG00000105312, Lrsam1, Rpl12, Garnl3, Gm13537, Ralgps1,
ENSMUSG00000052951, ENSMUSG00000086904, Fbxw2, Morn5, Ndufa8, Gm17893, ENSMUSG00000108210, ENSMUSG00000083722, Acvr2a, Kif5c, Lypd6b, Gm11099, Kcnh7, Gm13595, Ttc21b, Gm13629, Gm37666, Gpr155, ENSMUSG00000087176, Hoxd12, ENSMUSG00000104570, Haglr, Hoxd1, Ift70b, Rtn4rl2,
Or2ah1, ENSMUSG00000081762, Nup160, Accsl, A930006I01Rik, Cd59a, A930018P22Rik, Pin1rt1, Wt1, Ccdc34, ENSMUSG00000096764, Ryr3, Gm13966, Knstrn, ENSMUSG00000084802, Mapkbp1, Pla2g4b, Mapda, Lcmt2, Gm14020, Mageb3, B2m, Rps12-ps10, Bloc1s6, Bloc1s6os,
Blvra, Adra2b, Morrbid, Zc3h6, Gm10762, Tgm3, Snrpb, Adissp, ENSMUSG00000087405, Cds2, ENSMUSG00000085709, Gm5535, Snx5, Mgme1, Foxa2, Sstr4, Abhd12, Slc52a3, Rbck1, 6820408C15Rik, Defb28, Ccm2l, 2500004C02Rik, Commd7, Pigu,
Mir695, Acss2, Acss2os, Gm14202, Gm11451, Gm11453, Gm11454, Ube2c, ENSMUSG00000086453, Eya2, Gm11468, Gm11475, Mir7004, Atp9a, Sall4, Gnas, Mir124a-3, Arfgap1, Dnajc5, Rgs19, Stmn2, Gm37616, Gm17806, Gm8955, Gm8957,
E2f5, Armc1, Mecom, Gm42692, Smim43, ENSMUSG00000106441, Ankrd50, Larp1b, Pabpc4l, Gm38252, Cog6, Nhlrc3, Proser1, Ccdc169, Rpl13-ps6, Gm26442, Gm37822, Shox2, Gm17641, Ift80, Smc4, Npy2r, Tmem131l, 4930565D16Rik, 1700036G14Rik,
ENSMUSG00000077517, Lrrc71, Gm19439, ENSMUSG00000092876, Mir3093, Gm3764, Mir9-1, Gm38392, Glmp, Hax1, Gm19710, Gatad2b, Smcp, Gm43774, Gm43773, Rfx5, ENSMUSG00000084846, Zfp687, ENSMUSG00000085956, Lysmd1, Scnm1, Tnfaip8l2, Ctsk, Mir7014, Gja5,
Pde4dip, Zfp697, ENSMUSG00000083546, Cd2, Hipk1, Gm29560, ENSMUSG00000089999, 2010016I18Rik, Gm5279, Alx3, Ahcyl1, Gm43233, ENSMUSG00000106426, Sars1, ENSMUSG00000105509, Gm43542, Gm42928, Gm9361, Gm43569, Gm10959, Arln, 4933405D12Rik, Synpo2, Gm9381, Ugt8a,
Arsj, Gm43072, ENSMUSG00000097911, Bdh2, ENSMUSG00000048652, Prkacb, Rabggtb, ENSMUSG00000065463, Gm24494, Gm11796, ENSMUSG00000085558, Gdf6, Ccne2, Cdh17, Gm11839, Coq3, ENSMUSG00000107859, Ankrd6, Zfp292, Gm12361, Tmem215, Myorg, Gba2, Rgp1, Gm12678,
Gm22055, ENSMUSG00000082242, Erp44, Invs, Mexis, Tmem245, D630039A03Rik, ENSMUSG00000065913, ENSMUSG00000083943, Astn2, Snapc3, Ifna13, Gm12608, ENSMUSG00000098669, Tek, Kank4os, Atg4c, Oma1, Usp24, Tal1, Gpbp1l1, Dph2, Gm12861, Gm12957, Foxj3,
Frg2f1, Edn2, Trit1, Sf3a3, Maneal, Sfpq, Zmym6, Dlgap3, ENSMUSG00000087575, Rbbp4, Zbtb8os, ENSMUSG00000085517, ENSMUSG00000095119, Sfn, ENSMUSG00000093031, Extl1, Tmem50a, Myom3, Tcea3, Hnrnpr, Htr1d, Gm25280, Gm52956, Iffo2, Gm13074,
Dnajc16, Pramel12, Aadacl3, Fbxo6, Ctnnbip1, H6pd, Gpr157, 1700045H11Rik, Zbtb48, Plekhg5, ENSMUSG00000098385, Gpr153, Chd5, Gm13133, Gm16008, Perm1, Abcb1a, Abcb1b, Gm15611, Tmem243, Gm42451, Magi2, Orc5, Gm24512, Lhfpl3,
Rint1, ENSMUSG00000081071, Kcnh2, Tmub1, 1700096K18Rik, ENSMUSG00000093302, Selenoi, Drc1, Ost4, Gm43692, Tmem129, Tacc3, Tada2b, Cfap184, Gm25377, Gm43020, Gm42983, Fam184b, 9630001P10Rik, Dhx15, 9230114K14Rik, Nwd2, N4bp2, ENSMUSG00000106978, ENSMUSG00000106768,
Gm22929, Nsun7, Tmem33, Gm40314, Shisa3, ENSMUSG00000106947, Zar1, Lrrc66, 1700019F05Rik, ENSMUSG00000087250, Gm6116, Gsx2, Cracd, Hopx, ENSMUSG00000087541, Csn3, Gm6366, U90926, Ccdc158, Sowahb, Ccng2, Anxa3, ENSMUSG00000104955, ENSMUSG00000104545, Tmem150c,
Plac8, Gm17978, ENSMUSG00000106438, Gm42916, Dr1, Gm42780, Asphd2, Gm43094, Gm43353, Mir7229, Ficd, Myo1h, Trpv4, Mir6240, Gm9936, ENSMUSG00000086054, Hnf1aos2, Mlec, Pxn, Taok3, Vsig10, ENSMUSG00000072688, Gm15727, Gm42550, ENSMUSG00000082365,
Gm43342, Gm16064, Sdsl, Gm42930, Pheta1, ENSMUSG00000104719, Cux2, Rnf34, Psmd9, Zcchc8, Mphosph9, Mtrfr, Gm42838, Scarb1, Bri3bp, Gm42980, Gm42495, Fzd10os, Fzd10, Caln1, Auts2, Gm42591, Gm42441, Fkbp6, Pom121,
Sh2b2, Zfp113, Mafk, ENSMUSG00000087248, Gm43037, Slc29a4, Actb, Fam220a, Smim10l3, 2900089D17Rik, Gm9710, ENSMUSG00000057157, ENSMUSG00000107037, Katnal1, Rxfp2, Gm2651, Bet1, Gm6578, Samtor, Tes, ENSMUSG00000088880, Mir592, Grm8, Gm5303, ENSMUSG00000095989,
1700012C14Rik, Tmem209, Ssmem1, Mir335, 2210408F21Rik, Gm13844, Gm13853, Trim24, Gm25402, Trbv19, Or2a7, Gm44141, ENSMUSG00000107758, ENSMUSG00000107727, Gm4782, ENSMUSG00000107488, ENSMUSG00000085412, Hoxa7, ENSMUSG00000099248, ENSMUSG00000098538, ENSMUSG00000086946, Gm34358, Adcyap1r1, Abcg2, Il23r,
Gm42889, ENSMUSG00000104931, Igkv10-95, Rpl19-ps9, Reep1, Usp39, Vamp5, Elmod3, Reg3g, Mrpl53, ENSMUSG00000087578, Tex261, Gm44285, ENSMUSG00000101655, Snrnp27, Antxr1, Gm44315, Slc25a26, Gm20696, Eif4e3, Gxylt2, Lrrn1, Oxtr, Brpf1, Gm43935,
Gm26982, Gm43932, ENSMUSG00000107704, H1f8, Tmcc1, Or6d14, Cxcl12, ENSMUSG00000042087, Mir706, Kdm5a, ENSMUSG00000108125, Gm16557, ENSMUSG00000089931, Gdf3, Mir7231, Ptms, Chd4, Mir7045, Iffo1, Kcna6, Gm29788, 9330179D12Rik, Gm42738, Gm42811, ENSMUSG00000076327,
Fkbp4, Gm10069, Gm17088, Bcl2l14, Emp1, ENSMUSG00000086614, Pde6h, Eps8, Plekha5, Pyroxd1, ENSMUSG00000086863, ENSMUSG00000107964, 4732416N19Rik, Ergic2, Gm43913, ENSMUSG00000081126, Tarm1, Leng1, Gm15929, Rps9, ENSMUSG00000083309, Ptprh, Il11, Gm44983, Zfp628,
Zfp865, Gm20715, Zim1, Zim3, Zfp264, Gm45596, Gm7839, Rnf225, Ube2m, Obox6, Gm44589, ENSMUSG00000108854, Lypd5, Smg9, Phldb3, Hipk4, Zfp59, Supt5, Gm6518, ENSMUSG00000108925, Capn12, Ryr1, 2200002D01Rik, Catsperg2, Cox7a1,
Syne4, Tyrobp, Zbtb32, 2200002J24Rik, Hpn, Scgb1b27, Kctd15, Gm12781, Ankrd27, Rgs9bp, Gm38285, Gm25784, Gm9266, Siglecl2, Ctu1, ENSMUSG00000108783, Klk1b10-ps, Klk1b27, Nup62, Ptov1, Gm45669, Dkkl1, Cd37, Trpm4, Kcna7,
Gys1, Ruvbl2, Gm45564, Gm45437, Sack1e, Nomo1, Abcc8, Ush1c, ENSMUSG00000109624, Gtf2h1, Hps5, Dbx1, Slc17a6, Fancf, Atp10a, Gm44937, Gm38393, Snrpn, Snurf, Otud7a, 4930554H23Rik, Chsy1, Mef2a, Fam169b, ENSMUSG00000086628,
4930429H19Rik, Gm44737, ENSMUSG00000108387, Gm44639, ENSMUSG00000108616, Plin1, Ap3s2, ENSMUSG00000097699, ENSMUSG00000077059, Man2a2, Gm16171, 2900076A07Rik, ENSMUSG00000093107, Mir1839, Gm45088, Ankrd42, Gm37008, ENSMUSG00000108405, Serpinh1, Snord15b, Gm44914, Gm15635, ENSMUSG00000109002, Art5, Art1,
Or55b3, Or52ab7, Usp17lb, Smpd1, Or5ag1-ps1, 4930431P19Rik, Adm, Parva, ENSMUSG00000085049, Tead1, Pde3b, 4933406I18Rik, Arl6ip1, Gm44652, Itpripl2, Rexo5, Eri2, 4930505K13Rik, Plk1, ENSMUSG00000086942, Chp2, Cdipt, Zg16, Ctf1, Zfp668,
Bag3, Ptpre, Ppp2r2d, Mapk1ip1, ENSMUSG00000098629, Ifitm3, Cd151, Gm10575, Tssc4, Cdkn1c, Gm44732, Phlda2, Mrgprg, Gm44930, Gm7461, Gm6410, Efnb2, ENSMUSG00000109029, ENSMUSG00000109986, Gm18991, Tex29, Gm15875, ENSMUSG00000092656, Mir9768, Gm25014,
Fbxo25, ENSMUSG00000084945, Fam90a1a, Nek5, Ikbkb, Adam9, Chrna6, ENSMUSG00000109874, Rnf122, Nrg1, Dusp4, ENSMUSG00000110236, Sgcz, Helt, Stox2, Rwdd4a, Trappc11, 4930518J21Rik, Sh3rf1, Gm5350, Nat1, Zfp781a, Gm25661, Zfp964, Ndufa13,
Tssk6, Yjefn3, Mir7066, Arrdc2, Unc13a, Or2z9, Tmem38a, Smim7, Gm7948, Iqcm, Gm7069, Gm27006, ENSMUSG00000086912, ENSMUSG00000109584, Gm4891, Il15, Tbc1d9, ENSMUSG00000074228, Clgn, ENSMUSG00000110580, Pkn1, Misp3, Mir1199, Gm45425, Adcy7,
Bbs2, Mt2, Prss54, Gins3, Gm45788, ENSMUSG00000077125, Gm7191, Gm29682, Matcap1, ENSMUSG00000110611, ENSMUSG00000099127, Tsnaxip1, Ranbp10, Cdh1, Vps4a, Gm16208, Rps18-ps3, Gm45900, ENSMUSG00000110625, Hydin, ENSMUSG00000097409, Pdpr, Hsd17b2, Hsbp1, Slc38a8,
Mbtps1, Usp10, ENSMUSG00000092329, Crispld2, Gm26537, Gm28324, Foxc2, 1700018B08Rik, Gm27045, Zfpm1, Gm45893, Cpne7, Vps9d1, Zfp276, Afg3l1, 4732419C18Rik, Gm45876, Gm10715, Cwf19l2, Gucy1a2, Dcun1d5, Dync2h1, Gm24067, Gm23008, Zglp1,
Pde4a, Spc24, Zfp809, Septin7, Gm8171, St3gal4, 4930581F22Rik, ENSMUSG00000066771, 4933422A05Rik, Ddx25, Pus3, Gm47633, Gm47945, Tbrg1, Gm48114, Gramd1b, ENSMUSG00000064791, Ubash3b, Mir100hg, 4930546K05Rik, Thy1, C1qtnf5, Gm47239, Ube4a, Sidt2,
A830035O19Rik, Sik3, Gm47153, Drd2, Ttc12, Gm11149, Pts, Gm47077, Mir34b, Zc3h12c, Gm47981, ENSMUSG00000110867, Skic8, Tmem266, Gm26868, Lingo1, Man2c1, Man2c1os, ENSMUSG00000111380, ENSMUSG00000111414, Ulk3, Csk, Tbc1d21, 1700072B07Rik, Gramd2a,
Thsd4, Gm49334, Paqr5, Itga11, Rab11a, Dennd4a, Igdcc4, Pdcd7, Pif1, Rps27l, ENSMUSG00000089450, Ccnb2, Gm16551, Gm20649, Tmod2, Hcrtr2, Mlip, Gsta5, ENSMUSG00000087731, Tbx18, Rasgrf1, Ctsh, Paqr9, ENSMUSG00000099049, ENSMUSG00000101615,
C430002N11Rik, Spsb4, ENSMUSG00000101365, Gm37553, Uba5, Gm47575, ENSMUSG00000086296, Acy1, Gm17141, Mst1r, Mst1, Mir7088, Apeh, Nicn1, Pfkfb4, Gm38004, Gm10030, Rtp3, Dclk3, Cmtm8, Rbms3, Acaa1b, Myd88, Gm47097, Abhd5,
Gm47129, Gm47145, Exosc7, Glod5, Atp6ap2, ENSMUSG00000065813, Chst7, Rbm10, ENSMUSG00000081526, Arhgap36, Igsf1, Mmgt1, Gabra3, Ikbkg, Tbl1x, Gm14742, Dmd, Gm14762, Il1rapl1, ENSMUSG00000073051, Gm27510, Gm24577, Foxo4, Gm21986, ENSMUSG00000083897,
Cxcr3, Gm9516, Zdhhc15, Tex16, Ube2dnl1, Diaph2, Gm7781, Timm8a1, ENSMUSG00000081761, Rragb, ENSMUSG00000082002, Map7d2, Gm15203, Gm15201, Rbbp7, ENSMUSG00000088369, Siah1b, Piga, ENSMUSG00000102348, ENSMUSG00000088000, Gm6123, ENSMUSG00000062588, ENSMUSG00000102706, Gm37489, Gm29663,
Tram1, Msc, ENSMUSG00000054493, Gdap1, Crispld1, Gm16070, Gm45784, Gm28756, Mcm3, Gm20587, Paqr8, Gm28064, Gm16328, Gm26607, Gm23453, Gm37905, Gm28631, Gm23792, Gm37224, Gm37845, Fer1l5, Fam178b, Gm37506, ENSMUSG00000103159, Mrpl30,
Eif5b, Gm5099, Pdcl3, ENSMUSG00000097083, Slc9a2, Gm37623, Gpr45, ENSMUSG00000101395, Tex30, 9330175M20Rik, Stat1, Gm18800, Ccdc150, Rftn2, Spats2l, Bzw1, Nif3l1, Capstert, Tmem237, ENSMUSG00000097573, Cdk15, ENSMUSG00000089276, Fam117b, Gm15464, ENSMUSG00000083355,
Gm38278, ENSMUSG00000104991, Gm26457, ENSMUSG00000105060, Platr12, Fzd5, Cryge, Gm37769, ENSMUSG00000098697, Cxcr1, Rnf25, Stk36, Cyp27a1, Dnajb2, Des, Gm37264, Gm28385, Gm37884, Wdfy1, ENSMUSG00000104497, Rhbdd1, ENSMUSG00000100432, ENSMUSG00000104423, Gm37959, Trip12,
Slc16a14, A630001G21Rik, Mir8096, Gm28884, Armc9, Nucleolin, ENSMUSG00000073627, Gm37152, Pde6d, Cops7b, Gm37485, Ecel1, Efhd1, Gm19582, Gm38365, ENSMUSG00000095942, Gm15375, Ugt1a9, Ugt1a7c, Ugt1a6a, Trpm8, Arl4c, 1700067G17Rik, ENSMUSG00000101997, Gm28199,
Ube2f, Klhl30, Gm19085, Gm29101, Or9s15, Gm44099, Otos, Gpc1, 9430060I03Rik, Crocc2, Septin2, Hdlbp, Sept2, Gm5264, ENSMUSG00000100062, Gm26078, ENSMUSG00000077039, ENSMUSG00000099669, Pign, Relch, Kdsr, Vps4b, Gm8080, Gm15388, ENSMUSG00000096241,
ENSMUSG00000100457, Gm37934, Rnu4atac, ENSMUSG00000107722, Gm23497, Gm27184, Tmem185b, Epb41l5, Gm37745, ENSMUSG00000090277, Insig2, Gm37174, Rpl28-ps1, Gm25384, Gm29597, Cd55, ENSMUSG00000085526, Pfkfb2, Gm29427, AA986860, Dyrk3, Avpr1b, Gm37676, Lemd1, Lrrn2,
Mdm4, Gm29257, ENSMUSG00000116158, Gm8596, Gm37368, ENSMUSG00000096712, Ube2t, Csrp1, Phlda3, Gm28883, Gm37552, Kif14, Zfp281, Platr23, Ptprc, Gm37470, Uchl5, Ro60, Gm29170, Rgs2, Gm5262, Gm25460, Gm18751, ENSMUSG00000097426, ENSMUSG00000100357,
Tsen15, Gm15479, Ncf2, Rgs8, Rgsl1, A830008E24Rik, Tor1aip1, Tdrd5, ENSMUSG00000103705, Gm38043, Fam20b, Ralgps2, ENSMUSG00000103325, ENSMUSG00000103289, Gm6177, Gm37362, Vamp4, Kifap3, Mettl18, Firrm, Nme7, Blzf1, Gm38190, Gm17976, ENSMUSG00000088246,
Ccdc190, Gm6345, ENSMUSG00000096547, ENSMUSG00000089838, Gm10522, Cfap126, Ufc1, Cd244a, Pex19, Kcnj9, ENSMUSG00000088813, ENSMUSG00000102430, Apcs, Spta1, Exo1, Spmip3, Hnrnpu, Gm24405, Gm15480, Gm37033, Parp1, Gm38293, H3f3aos, Gm37086, ENSMUSG00000054135,
Vmn1r1, Gm8197, Gm37218, Disp1, ENSMUSG00000104022, Eprs1, ENSMUSG00000097261, Gm3809, Gm55759, Gm37929, Rps6kc1, Flvcr1, Atf3, ENSMUSG00000088461, D730003I15Rik, Gm37074, Nenf, Gm37432, Dtl, ENSMUSG00000102915, Kcnh1, A730013G03Rik, Sertad4, Gm15867, Irf6,
A130010J15Rik, Lamb3, Mir205, 4930503O07Rik, Gm32250, Gm3318, Ppp1r14c, Mthfd1l, Fbxo5, Ipcef1, Gm21321, Ulbp1, Zc3h12d, Ust, Gm48757, Gm16577, Gm48723, B230208H11Rik, Ltv1, Hivep2, Gm48068, Heca, Ifngr1, Rpl32l, ENSMUSG00000111351,
ENSMUSG00000037535, Gm48385, ENSMUSG00000111953, Snora33, Slc18b1, Gm47924, Gm47930, Arhgap18, Themis, Rspo3, Trappc3l, Calhm5, Calhm6, Hdac2, Tube1, Fam229b, Gm16364, Mfsd4b2, ENSMUSG00000111620, Mfsd4b3-ps, Rpf2, ENSMUSG00000085666, ENSMUSG00000088165, Gm47856, Pam16l,
F930017D23Rik, Gm47926, 4933404K13Rik, Gm35028, Lin28b, Gm26741, Gm47739, Gm16998, ENSMUSG00000112528, Hsf2, 4930467K11Rik, Duxf3, Gcc2, Dnajb12, Pcbd1, Gm48074, Sar1a, ENSMUSG00000112581, Gm5424, Fam241b, Hk1, Hk1os, Slc25a16, ENSMUSG00000088674, Atoh7,
ENSMUSG00000112267, Jmjd1c, Gm47946, A330049N07Rik, ENSMUSG00000072407, Slc5a4a, Mir678, Pcnt, Adarb1, Mir6410, ENSMUSG00000055704, ENSMUSG00000089533, ENSMUSG00000099247, Gm30400, Or7a42, Med16, ENSMUSG00000095023, Kiss1r, Cnn2, Cbarp, Cirbp, Fam174c, Pwwp3a, Gm15124, Gm15123,
Tcf3, Atp8b3, Klf16, Ap3d1, Gm17151, Atcay, Cactin, Tektip1, Gna15, Gm47697, Tle6, AU041133, ENSMUSG00000112110, Zfp938, Gm4924, Hcfc2, Txnrd1, Gm38560, Gm47170, Gm47244, 4930463O16Rik, ENSMUSG00000111478, Gm38575, Abtb3, Ascl4,
ENSMUSG00000056366, ENSMUSG00000054027, Igf1, Gm48307, Gm48108, Gm48144, Slc5a8, Gas2l3, Gm47591, Anks1b, Elk3, Ntn4, Metap2, ENSMUSG00000117008, ENSMUSG00000096486, Gm34297, ENSMUSG00000112647, ENSMUSG00000111923, Gm47101, Slc6a15, Gm47337, 9230102K24Rik, Gm28592, Krr1, ENSMUSG00000112099,
ENSMUSG00000093404, Cnot2, Cct2, Yeats4, Gm48772, Cpsf6, Dyrk2, ENSMUSG00000098162, Gm33677, Grip1, Irak3, Hmga2, ENSMUSG00000112716, Gm38289, Gm48591, Rassf3, Kics2, Gm48875, Gm47840, Gm4510, Gm30539, Rdh1, Rdh16f1, Rdh16f2, Spryd4,
Apon, Erbb3, Rps26, ENSMUSG00000097691, Or6c3, ENSMUSG00000112195, ENSMUSG00000087111, Gm12735, Drg1, ENSMUSG00000084310, 4921536K21Rik, Slc35e4, Rnf215, Rhbdd3, Znrf3, Mrps24, Ube2d-ps, Aebp1, Camk2b, Gm11996, Fignl1, Gm16140, Gm12028, Rab1a, ENSMUSG00000093168,
Tmem17, Gm12057, Gm12062, Gm10466, ENSMUSG00000032985, Gm12713, Pnpt1, Cfap36, Prorsd1, ENSMUSG00000085165, Fem1al, Il9r, Mpg, Sh3pxd2b, Ubtd2, Fgf18, ENSMUSG00000069913, Gabrp, Gm12132, Ttc1, Gm12153, ENSMUSG00000086686, Gm12165, Gm16034, ENSMUSG00000085853,
Havcr2, Rpl9-ps2, Timd2, Gm12182, Trim7, Zfp62, Mgat1, Or2y11, ENSMUSG00000081934, Adamts2, Gm12199, ENSMUSG00000088205, Zfp354c, Zfp879, Zfp2, Or1x2, Clk4, Msantd5l, Ube2b, ENSMUSG00000085718, Kif3a, A430108G06Rik, Rapgef6, Cdc42se2, ENSMUSG00000082180,
Gm2a, Slc36a1os, Gm22884, Gm12238, ENSMUSG00000086460, Gm24582, Irgm2, Igtp, Or2t29, Or2t43, Or11l3, Or2ak6, Btnl10, Rnf187, H2bc27, H2ac25, H2bc26, Obscn, Iba57, ENSMUSG00000086536, Flcn, ENSMUSG00000087249, Cops3, Med9, Med9os,
Pemt, Tom1l2, ENSMUSG00000095680, ENSMUSG00000095136, Gm12617, Kcnj12, Usp22, ENSMUSG00000064718, Ulk2, Gm12276, Cenpv, Gm12281, Zfp287, ENSMUSG00000086674, Gm24151, Tvp23b, ENSMUSG00000086677, Cdrt4os1, Pmp22, Stx8, Cfap52, Pik3r5, Rpl26, Borcs6, Gm12306,
ENSMUSG00000088787, Per1, 9130213A22Rik, Aloxe3, Alox12b, Cntrob, Kdm6bos, Mir1934, Tnfsf12, Chrnb1, Spem1, Plscr3, Tnk1, Alox12e, Arrb2, 4930544D05Rik, Kif1c, Inca1, Gm12320, Dhx33, Gm12325, Wscd1, Pitpnm3, Ggt6, Or1e16,
Gm44922, Ccdc92b, ENSMUSG00000093164, Sgsm2, ENSMUSG00000109715, Myo1c, Tlcd3a, Gm12341, Bhlha9, Blmh, Gm45027, Abhd15, Gm12732, Pipox, Traf4, Mir7653, Gm11195, Lyrm9, Gm11198, Atad5, Spaca3, 4930507D10Rik, 1700071K01Rik, Gm11418, ENSMUSG00000081828,
Unc45b, Ccl6, Bcas3, Tbx2, Tbx4, Med13, Rnft1, Gm11479, Ska2, Prr11, Rnf43, Tspoap1, Lpo, Mks1, Vezf1, Gm11493, 2210409E12Rik, Dgkeos, Pctp, Gm45883, Smim36, Tom1l1, LOC118567951, Nme1, Nme1-nme2,
Ankrd40, Mycbpap, Pdk2, ENSMUSG00000085992, Gm11520, Gm11521, Gm22423, Gm11535, Hoxb8, ENSMUSG00000075589, Snx11, ENSMUSG00000085307, Sp2, Tbkbp1, Gm11611, 2410003L11Rik, Pip4k2b, Mir8102, Fbxo47, Gm11630, Rpl19, Gm20644, Gm12352, Psmd3, Csf3,
Gm22059, ENSMUSG00000088485, Krt27, Krt33a, Krt13, Eif1, Acly, Odad4, Stat5b, Atp6v0a1, Ramp2, Wnk4, Gm11615, Psme3, ENSMUSG00000076227, ENSMUSG00000082478, ENSMUSG00000087339, Atxn7l3, Ubtf, Meioc, Hexim1, Map3k14, ENSMUSG00000078635, Rprml, Wnt9b,
ENSMUSG00000086222, Gm22000, Gm11661, Gm25362, Ace, Gm11651, Taco1, ENSMUSG00000085255, Tex2, Bptf, ENSMUSG00000081103, Rgs9, ENSMUSG00000086733, Fam20a, Sstr2, Sdk2, 4932435O22Rik, Dnai2, Btbd17, Cd300c2, Cd300lf, Hid1, Jpt1, Gm11704, Myo15b,
Wbp2, Exoc7, Rps11-ps2, Qrich2, Snord1c, ENSMUSG00000098792, Mfsd11, ENSMUSG00000093083, Gm11730, Gm11745, Gm11732, Gm11738, Dnah17, Timp2, Gm11752, Eif4a3, Card14, Rptor, Tepsin, Ndufaf8, Tspan10, Alyref, Anapc11, Sirt7, Mir6936,
Rac3, Dcxr, Hmga1b, Cybc1, Qtgal, Ptchd3, Gm15643, Rab10os, ENSMUSG00000112271, ENSMUSG00000111916, Itsn2, Gm3625, Gm5652, ENSMUSG00000073233, Gdf7, Gm48075, 5033421B08Rik, Pum2, ENSMUSG00000042976, Matn3, Wdr35, 9530020I12Rik, Rad51ap2, ENSMUSG00000066629, Mycn,
Gm35725, Gm4929, Gm4804, Trib2, ENSMUSG00000097580, Gm48140, E2f6, Hpcal1, Gm48347, 5730507C01Rik, ENSMUSG00000113957, Gm49379, ENSMUSG00000073179, ENSMUSG00000118655, Cpsf3, ENSMUSG00000062352, Adam17, Gm49586, Ywhaq, Gm4419, 2410018L13Rik, Gm48046, 9030624G23Rik, ENSMUSG00000112975, Klf11,
Gm9318, Tmem18, Sh3yl1, Acp1, Gm32443, Hbp1, Gm47948, Gm47506, Lrrc72, Crppa, ENSMUSG00000091007, Gm19220, Gm47368, ENSMUSG00000113370, Dnajb9, Mir5627, Gm47431, ENSMUSG00000064489, ENSMUSG00000064663, Akap6, Eapp, C87198, Mipol1, Prps1l3, Foxa1,
Sstr1, Gm22973, Mia2, Gm7763, Gm47973, ENSMUSG00000113531, Gm47979, Gm7868, Nemf, ENSMUSG00000099250, ENSMUSG00000105145, ENSMUSG00000105398, Arf6, Cdkl1, ENSMUSG00000020992, ENSMUSG00000114005, Psma3, ENSMUSG00000084463, Rtn1, Trmt5, Slc38a6, Cdc50b, Snapc1, Syt16, Sertad4b-ps,
ENSMUSG00000112784, Akap5, Ppp1r36, Gm35189, Fut8, Pigh, Rdh12, Rad51b, Zfyve26, ENSMUSG00000097729, Actn1, ENSMUSG00000112701, Gm3695, Ttc9, Rgs6, Dcaf4, Gm47681, Riox1, Gm26571, Pnma1, Gm5436, Fam161b, Bbof1, Vsx2, Gm48709,
Eif2b2, Zc2hc1c, Tmem63c, Tmed8, Samd15, Ston2, Sel1l, Gm21051, ENSMUSG00000113927, Zc3h14, Gm47109, Gm47132, Gm47196, Efcab11, Tdp1, ENSMUSG00000113268, Psmc1, Ccdc88c, ENSMUSG00000077058, Fam181a, Gm29508, Serpina10, Serpina3i, ENSMUSG00000113535, Ak7,
Bcl11b, Ccdc85c, ENSMUSG00000097847, Wars1, Wdr25, Gm47980, Mir434, Mir432, Mir3071, Mir136, Gm23787, Mir543, Mir666, Mir3072, Gm47187, ENSMUSG00000113512, Wdr20, Rcor1, Gm48632, ENSMUSG00000097381, Gm266, Jag2, Gm43310, Gm17421, Ighv6-2,
ENSMUSG00000102773, ENSMUSG00000102678, Gm18340, ENSMUSG00000076731, Sp8, Gm8598, Gdi2, Gm47514, Gm48262, Gm48375, Gm48870, Gm18856, Inhba, Gm48754, Yae1d1, Gm48778, Vdac3-ps1, Gpr141b, Gpr141, Elmo1, Or2ad1, Zscan12, Cox5b-ps, Or2b2b, H2ac15,
H2bc15, ENSMUSG00000105580, Gm48356, Vmn1r192, Vmn1r202, Vmn1r213, Vmn1r-ps125, H4c8, Gm11335, H3c8, H2bc6, ENSMUSG00000080741, ENSMUSG00000088030, ENSMUSG00000104997, Hfe, Carmil1, Gm11341, Gpld1, 2610307P16Rik, Exoc2, Gm22330, Foxc1, Gm48073, Serpinb1c, Serpinb9,
Serpinb6c, Serpinb6a, 1110046J04Rik, ENSMUSG00000113883, Prpf4b, ENSMUSG00000113170, Gm48629, ENSMUSG00000100022, Gm40915, ENSMUSG00000103789, ENSMUSG00000114300, Ofcc1, Gm7201, ENSMUSG00000114662, Smim13, Gm48570, Tbc1d7, Gm47683, Gm2233, Gm33489, 5033430I15Rik, Atxn1, ENSMUSG00000062282, Fam8a1, A930002C04Rik,
Rnf144b, Zfp169, ENSMUSG00000053181, Barx1, Ninj1, Gm7251, Spata31e3, Fbxw17, Gm32834, Sema4d, Syk, Nfil3, Sfxn1, 4833439L19Rik, Faf2, Gm17617, Mir6943, Pdlim7, Dok3, Tifab, Gm48176, Mir874, Mir6369, Qng1, Naa35,
Spata31d1a, Spata31d1b, Gm46419, 4930528D03Rik, ENSMUSG00000080668, ENSMUSG00000080666, Dapk1, 4930486L24Rik, Tpbpa, Gm7622, ENSMUSG00000113566, ENSMUSG00000093874, ENSMUSG00000095111, Gm48734, Gm47603, Gm47602, Mir3074-1, Mir24-1, Gm47387, Ercc6l2, Gm46424, Prxl2c, Gm31218, Gm4935, Zfp369,
Gm7762, Gm26639, ENSMUSG00000097483, Gm48404, Uqcrb, Zfp708, Zfp759, Gm49064, Zfp595, Zfp459, Zfp748, 9430065F17Rik, Zfp729a, ENSMUSG00000114923, Zfp738, Zfp493, Zfp273, Gm48424, ENSMUSG00000113121, Gm48593, ENSMUSG00000098227, Ice1, 1700112M02Rik, Eprn, ENSMUSG00000090004,
Lrrc14b, Zfp825, Gm49763, Gm8278, Glrx, Gm24163, Rhobtb3, Arsk, Skic3, Mctp1, ENSMUSG00000114639, Gm49375, Gm48549, Lysmd3, Gm26913, LOC118568041, Gm27025, ENSMUSG00000098011, Edil3, Msh3, Dhfr, Fam151b, Zfyve16, Serinc5, Arsb,
Gm47210, Mir5624, Gm32351, Poc5, Polk, Rps18-ps6, Ankra2, Utp15, Foxd1, ENSMUSG00000114689, Gm47057, Cdk7, Pik3r1, ENSMUSG00000087860, Gm25631, Gm24527, 3830408C21Rik, Smim15, Gm30747, Rab3c, Actbl2, Mier3, Setd9-ps, Gm15322, ENSMUSG00000088991,
ENSMUSG00000114656, Mir449a, Mir449b, Esm1, ENSMUSG00000088814, Gm37907, Itga2, Gm17509, 4833420G17Rik, Gm17051, ENSMUSG00000091563, ENSMUSG00000079379, ENSMUSG00000091325, Gm45521, Fam107a, Gm48601, Gm48600, Gm5087, Synpr, Gm19018, Nek10, Oxsm, Gm47794, ENSMUSG00000114890, Gm6773,
Gm7084, Anxa7, ENSMUSG00000099966, Ap3m1, Adk, Samd8, Gm23502, ENSMUSG00000114352, ENSMUSG00000114967, 4930519K11Rik, Gm56724, Gm32307, Anxa11, Duxbl1, Arf4, ENSMUSG00000090861, Gm47576, Sfmbt1, Stimate, ENSMUSG00000115120, ENSMUSG00000115813, Chat, ENSMUSG00000097794, Slc18a3, Gm49743,
Fam170b, Vstm4, Ptpn20, Gprin2, Fam25a, 9230112D13Rik, 4930474N05Rik, Dydc1, Gm7945, Gm17153, Gm17154, ENSMUSG00000115050, Ptgdr, Gm16976, ENSMUSG00000096383, ENSMUSG00000086124, ENSMUSG00000115828, D330046F09Rik, Gm15562, Gm18811, ENSMUSG00000115060, Gm3534, Rpl19-ps3, Osgep, Apex1,
Pip4p1, ENSMUSG00000115280, Ear-ps4, Mettl17, Or5au1, Gm26328, Trav7-1, Trav8d-2, Trav12-4, Trdv4, Trdv5, Traj57, Traj56, Traj40, ENSMUSG00000096030, Mir686, Slc22a17, Ngdn, Dhrs4, Pck2, Dcaf11, ENSMUSG00000053588, Tm9sf1, Gm49747, Gmpr2,
Nedd8, Rabggta, Dhrs1, Nop9, Gm48925, Rnf17, Btf3-ps18, Zmym5, 2410022M11Rik, Gm22498, Gm48906, Gm8983, Gm8996, Cryl1, Sap18, Mir3077, Shisa2, ENSMUSG00000021983, 4930563I02Rik, Mtmr6, Arl11, Ebpl, Kcnrg, Ints6, ENSMUSG00000114260,
Blk, ENSMUSG00000097948, ENSMUSG00000090374, Pinx1, Sox7, Gm47202, Mir124a-1, Nuggc, Gm9130, Bnip3l, ENSMUSG00000080432, Gm46476, Ccar2, Piwil2, ENSMUSG00000077577, Gm49244, Dok2, Mlnr-ps, Gm49131, Gm4278, Gm15629, ENSMUSG00000089405, Enox1, Gm1587, Gm4632,
Mir759, Diaph3, Gm48922, ENSMUSG00000115471, Rpl36a-ps1, Bora, Mzt1, Pibf1, Dis3, Gm49218, ENSMUSG00000115821, Commd6, Pou4f1, Gm17366, Slitrk1, Tgds, 1700044C05Rik, ENSMUSG00000115515, Gm49033, Abcc4, ENSMUSG00000115639, Oxgr1, Mbnl2, Rap2a, Gm49035,
Gm49236, Gm5089, ENSMUSG00000075465, Itgbl1, 1700024B18Rik, Fgf14, Oxct1, Ttc33, ENSMUSG00000087532, C9, Osmr, ENSMUSG00000098281, Rpl19-ps6, Nipbl, Nadk2, Ugt3a2, Rai14, Gm49240, ENSMUSG00000115356, Cdh9, Gm48956, ENSMUSG00000115204, Marchf11, Gm49296, Gm49216,
Laptm4b, Polr2k, Gm34150, Gm34093, Pabpc1, Gm49282, Gm34529, ENSMUSG00000084382, Odf1, Cthrc1, ENSMUSG00000084562, Gm16291, ENSMUSG00000115230, Angpt1, ENSMUSG00000097805, Gm9658, Med30, Mal2, Gm26684, Gm49212, Gm23475, D030024E09Rik, ENSMUSG00000098595, ENSMUSG00000115862, Tsg101-ps,
Ccn4, Gm28020, ENSMUSG00000096173, Chrac1, Ptk2, Gm49066, Gm3454, Ly6h, Mafa, Gm23747, Eef1d, Tigd5, ENSMUSG00000116120, Scrib, Eppk1, Grina, Mir6953, Hsf1, Ppp1r16a, C030006K11Rik, Gm17271, Zfp251, Cyth4, Card10, Triobp,
Gm10865, Polr2f, 1700088E04Rik, ENSMUSG00000085802, ENSMUSG00000115971, ENSMUSG00000088219, Rpl3, Grap2, Adsl, 8430426J06Rik, Naga, ENSMUSG00000116325, Serhl, Gm17206, Bik, Tspo, Ttll12, Pnpla5, Pnpla3, Mir6392, Arhgap8, Gm20556, ENSMUSG00000116491, Wnt7b, A930027H12Rik,
Ttll8, Selenoo, Tubgcp6, Gm18979, Cntn1, Gxylt1, Zcrb1, Pphln1, Adamts20, ENSMUSG00000095169, Scaf11, Slc38a2, Rpap3, Rapgef3, Tmem106c, Or8s8, Drc2, Lmbr1l, Prph, Mir6960, ENSMUSG00000095635, Tmbim6, Aqp2, Racgap1, ENSMUSG00000116250,
Gm49495, Fam186a, Galnt6, Tmdd1, Atg101, Gm49499, Krt80, Mir1941, Gm49500, Krt7, Gm671, Gm49423, Zfp740, Myg1, Prr13, Pcbp2, Gm36560, Hoxc9, Hoxc8, D930007P13Rik, Mir148b, Mir6963, Pde1b, Zfp263, Naa60
